Reperfusion Injury
Homo sapiens, Enrichr library DisGeNET

Set type: genes associated with a disease
Resource: https://www.disgenet.org

Genes (109):
- HSPA4 (heat shock protein family A (Hsp70) member 4)
- EGF (epidermal growth factor)
- FOS (Fos proto-oncogene, AP-1 transcription factor subunit)
- HSPA8 (heat shock protein family A (Hsp70) member 8)
- IQGAP1 (IQ motif containing GTPase activating protein 1)
- TICAM1 (TIR domain containing adaptor molecule 1)
- CXCL1 (C-X-C motif chemokine ligand 1)
- THY1 (Thy-1 cell surface antigen)
- AGT (angiotensinogen)
- NOS2 (nitric oxide synthase 2)
- MMP9 (matrix metallopeptidase 9)
- STAT3 (signal transducer and activator of transcription 3)
- ALOX5 (arachidonate 5-lipoxygenase)
- ADM (adrenomedullin)
- PTGS2 (prostaglandin-endoperoxide synthase 2)
- TXN (thioredoxin)
- XDH (xanthine dehydrogenase)
- IL12A (interleukin 12A)
- ITGA5 (integrin subunit alpha 5)
- CD36 (CD36 molecule (CD36 blood group))
- KDR (kinase insert domain receptor)
- ADORA2A (adenosine A2a receptor)
- MAP3K8 (mitogen-activated protein kinase kinase kinase 8)
- SAT1 (spermidine/spermine N1-acetyltransferase 1)
- PTGS1 (prostaglandin-endoperoxide synthase 1)
- EDN1 (endothelin 1)
- IL1B (interleukin 1 beta)
- THBS1 (thrombospondin 1)
- PLAT (plasminogen activator, tissue type)
- BCL2 (BCL2 apoptosis regulator)
- CDKN1A (cyclin dependent kinase inhibitor 1A)
- GPX1 (glutathione peroxidase 1)
- SOD2 (superoxide dismutase 2)
- PPARG (peroxisome proliferator activated receptor gamma)
- EPO (erythropoietin)
- IL6 (interleukin 6)
- CCL2 (C-C motif chemokine ligand 2)
- IL10 (interleukin 10)
- NFE2L2 (NFE2 like bZIP transcription factor 2)
- PPARA (peroxisome proliferator activated receptor alpha)
- CYBB (cytochrome b-245 beta chain)
- MYD88 (MYD88 innate immune signal transduction adaptor)
- TNF (tumor necrosis factor)
- CAT (catalase)
- HSPA1A (heat shock protein family A (Hsp70) member 1A)
- SOCS1 (suppressor of cytokine signaling 1)
- EGR1 (early growth response 1)
- FGF7 (fibroblast growth factor 7)
- PLA2G2A (phospholipase A2 group IIA)
- CXCL2 (C-X-C motif chemokine ligand 2)
- JUN (Jun proto-oncogene, AP-1 transcription factor subunit)
- CAV1 (caveolin 1)
- HSPB1 (heat shock protein family B (small) member 1)
- SLPI (secretory leukocyte peptidase inhibitor)
- IL1A (interleukin 1 alpha)
- SELE (selectin E)
- SLC9A1 (solute carrier family 9 member A1)
- IL6ST (interleukin 6 cytokine family signal transducer)
- ABCB1 (ATP binding cassette subfamily B member 1)
- EIF2A (eukaryotic translation initiation factor 2A)
- MAPK14 (mitogen-activated protein kinase 14)
- INPP5D (inositol polyphosphate-5-phosphatase D)
- LCN2 (lipocalin 2)
- SIRT7 (sirtuin 7)
- ICAM1 (intercellular adhesion molecule 1)
- CASP3 (caspase 3)
- CASP8 (caspase 8)
- TERT (telomerase reverse transcriptase)
- PTEN (phosphatase and tensin homolog)
- ITGB2 (integrin subunit beta 2)
- ATF3 (activating transcription factor 3)
- HBEGF (heparin binding EGF like growth factor)
- VEGFD (vascular endothelial growth factor D)
- NOS3 (nitric oxide synthase 3)
- TLR4 (toll like receptor 4)
- ANXA5 (annexin A5)
- WNT3A (Wnt family member 3A)
- CYP3A5 (cytochrome P450 family 3 subfamily A member 5)
- EFNA5 (ephrin A5)
- ADORA2B (adenosine A2b receptor)
- HMOX1 (heme oxygenase 1)
- HIF1A (hypoxia inducible factor 1 subunit alpha)
- ID3 (inhibitor of DNA binding 3)
- GPT (glutamic--pyruvic transaminase)
- VIM (vimentin)
- PLAU (plasminogen activator, urokinase)
- CHAT (choline O-acetyltransferase)
- IL6R (interleukin 6 receptor)
- EFNB2 (ephrin B2)
- HGF (hepatocyte growth factor)
- NDUFB2 (NADH:ubiquinone oxidoreductase subunit B2)
- MAPK9 (mitogen-activated protein kinase 9)
- FGF2 (fibroblast growth factor 2)
- SOD1 (superoxide dismutase 1)
- APOM (apolipoprotein M)
- MPO (myeloperoxidase)
- RELA (RELA proto-oncogene, NF-kB subunit)
- GJB1 (gap junction protein beta 1)
- GHRL (ghrelin and obestatin prepropeptide)
- MAPK8 (mitogen-activated protein kinase 8)
- AKT1S1 (AKT1 substrate 1)
- IRAK3 (interleukin 1 receptor associated kinase 3)
- CCL3 (C-C motif chemokine ligand 3)
- GAST (gastrin)
- AOC3 (amine oxidase copper containing 3)
- ETS1 (ETS proto-oncogene 1, transcription factor)
- TLR2 (toll like receptor 2)
- SULT1E1 (sulfotransferase family 1E member 1)
- CXCL8 (C-X-C motif chemokine ligand 8)
